GO term: nuclear periphery
Species: Homo sapiens
Database: Gene Ontology annotations
Description: The portion of the nuclear lumen proximal to the inner nuclear membrane.
Identifier: GO:0034399
Parent terms: is a cellular anatomical structure; part of nuclear lumen
Child terms with annotated genes: nuclear lamina (15)
Aspect: cellular component
Evidence codes: IBA biological aspect of ancestor; IDA direct assay; IEA electronic annotation; ISS sequence or structural similarity

Genes annotated directly (18):
- TPR (translocated promoter region, nuclear basket protein): located in, IDA PMID:11514627; IDA PMID:11839768; IDA PMID:11952838; IDA PMID:15229283; 3 more
- MSX1 (msh homeobox 1): is active in, ISS; IEA
- NUP107 (nucleoporin 107): located in, IDA PMID:15229283
- MAP2 (microtubule associated protein 2): located in, IEA
- PSIP1 (PC4 and SRSF1 interacting protein 1): located in, IDA PMID:11512661
- ATF4 (activating transcription factor 4): located in, IDA (part of substantia nigra; part of neuron) PMID:23392669
- NUP153 (nucleoporin 153): located in, IDA PMID:11839768; IDA PMID:15229283
- LMNB1 (lamin B1): located in, IEA
- DAG1 (dystroglycan 1): located in, IEA
- NUP205 (nucleoporin 205): located in, IDA PMID:15229283
- MAPT (microtubule associated protein tau): located in, IDA PMID:19157893
- SP100 (SP100 nuclear body protein): located in, IDA PMID:11313457
- PIAS1 (protein inhibitor of activated STAT 1): located in, ISS; IEA
- NUP93 (nucleoporin 93): located in, IDA PMID:15229283
- ANAPC4 (anaphase promoting complex subunit 4): is active in, IBA
- LEMD2 (LEM domain nuclear envelope protein 2): is active in, IBA
- NUP98 (nucleoporin 98 and 96 precursor): located in, IDA PMID:11839768; IDA PMID:15229283; IEA
- FANCE (FA complementation group E): is active in, IEA

Further genes annotated to more specific terms (14):
- SUV39H1 (SUV39H1 histone lysine methyltransferase)
- LMNB2 (lamin B2)
- STX1B (syntaxin 1B)
- FAM111B (FAM111 trypsin like peptidase B)
- LBR (lamin B receptor)
- LMNA (lamin A/C)
- PRR14 (proline rich 14)
- NARF (nuclear prelamin A recognition factor)
- EIF6 (eukaryotic translation initiation factor 6)
- PCNA (proliferating cell nuclear antigen)
- RNF220 (ring finger protein 220)
- HLCS (holocarboxylase synthetase)
- LMNTD2 (lamin tail domain containing 2)
- CASK (calcium/calmodulin dependent serine protein kinase)
